# 1-phosphatidylinositol-3-kinase activity

Organism: Homo sapiens
Source: Harmonizome dataset GO Molecular Function Annotations 2023
Set type: molecular function
Association: gene-molecular function associations from curated gene annotations
Measurement: association by literature curation

Catalysis of the reaction: 1-phosphatidyl-1D-myo-inositol + ATP = a 1-phosphatidyl-1D-myo-inositol 3-phosphate + ADP + 2 H(+). (Gene Ontology, GO_0016303)

Genes (10):
- ATM (ATM serine/threonine kinase)
- PIK3C2A (phosphatidylinositol-4-phosphate 3-kinase catalytic subunit type 2 alpha)
- PIK3C2B (phosphatidylinositol-4-phosphate 3-kinase catalytic subunit type 2 beta)
- PIK3C2G (phosphatidylinositol-4-phosphate 3-kinase catalytic subunit type 2 gamma)
- PIK3C3 (phosphatidylinositol 3-kinase catalytic subunit type 3)
- PIK3CA (phosphatidylinositol-4,5-bisphosphate 3-kinase catalytic subunit alpha)
- PIK3CB (phosphatidylinositol-4,5-bisphosphate 3-kinase catalytic subunit beta)
- PIK3CD (phosphatidylinositol-4,5-bisphosphate 3-kinase catalytic subunit delta)
- PIK3CG (phosphatidylinositol-4,5-bisphosphate 3-kinase catalytic subunit gamma)
- PIK3R3 (phosphoinositide-3-kinase regulatory subunit 3)

Link: http://amigo.geneontology.org/amigo/term/GO:0016303
